crdbp
Homo sapiens, Harmonizome dataset GeneRIF Biological Term Annotations

Set type: biological term
Association: gene-biological term associations from literature-supported statements describing functions of genes
Measurement: association by literature curation

Genes (7):
- CTNNB1 (catenin beta 1)
- GLI1 (GLI family zinc finger 1)
- IGF2 (insulin like growth factor 2)
- IGF2BP1 (insulin like growth factor 2 mRNA binding protein 1)
- MIR340 (microRNA 340)
- MITF (melanocyte inducing transcription factor)
- NFKB1 (nuclear factor kappa B subunit 1)
